Liver diseases
Homo sapiens, Enrichr library DisGeNET

Set type: genes associated with a disease
Resource: https://www.disgenet.org

Genes (605):
SEPTIN4, ABCA1, ABCB11, ABCB4, ABCB6, ABCC1, ABCC2, ABCC3, ABCC4, ABCD1, ABCE1, ABCG5, ABCG8, ACADVL, ACE, ACE2, ACHE, ACTA2, ACVRL1, ADAM10, ADAM17, ADAM8, ADAMTS13, ADH1B, ADH1C,
ADIPOQ, ADIPOR2, AFP, AHR, AIRE, AKR1B10, AKR1D1, AKT1, ALAD, ALAS2, ALB, ALDH1A1, ALDH1B1, ALDH2, ALOX5AP, ALPL, AMACR, ANGPT1, ANGPT2, ANPEP, ANXA1, ANXA2, APC, APEX1, APOA1,
APOC3, APOE, ARG1, ARHGEF5, ASAH2, ASS1, ATD, ATP7B, ATP8B1, AVP, BAGE, BCHE, BCL2, BCL2L1, BIRC5, BLZF1, BMP4, BMPER, BPI, BW35, CARD9, CC2D2A, CCK, CCL16, CCL17,
CCL19, CCL2, CCL20, CCL21, CCL22, CCL4, CCL4L1, CCL4L2, CCL5, CCN2, CCR1, CCR2, CCR5, CCR6, CD14, CD1D, CD274, CD34, CD36, CD3D, CD40, CD40LG, CD68, CD79B, CD86,
CDC25A, CDKN1A, CDKN2A, CDKN2B, CDO1, CES1, CFC1, CFH, CFTR, CHDH, CHI3L1, CIT, CLNK, CLTC, CLU, CMPK1, CMPK2, CNBP, CNR1, CNR2, COL1A2, COL3A1, COMT, COX8A, CP,
CPEB1, CPEB4, CPQ, CR1, CRISPLD2, CRP, CSF3, CST3, CTNNB1, CTSS, CUX1, CX3CL1, CXCL1, CXCL10, CXCL12, CXCL16, CXCL2, CXCL8, CXCL9, CXCR4, CXCR6, CYP17A1, CYP1A2, CYP2A6, CYP2B6,
CYP2C19, CYP2C9, CYP2D6, CYP2E1, CYP39A1, CYP3A4, CYP7A1, CYP7B1, DCLK1, DCLRE1C, DCX, DDAH1, DDC, DDIT3, DDX3X, DDX53, DECR1, DEPDC5, DLAT, DMBT1, DNAJA2, DNASE1, DOK1, DPP8, DPP9,
DPYD, EDN1, EGFR, EHHADH, ENO3, EPHX1, ERBB4, ERN1, ERVK-11, ERVK-19, ERVK-20, ERVW-1, ESR1, ESR2, EXT1, F2, F5, F9, FAH, FAS, FAT1, FBL, FECH, FGF19, FGF7,
FLNA, FLT1, FMR1, FN1, FOXA2, FST, FUT1, FUT2, G6PC1, GABPA, GABRR2, GAPDH, GBE1, GCG, GCK, GFM1, GGT1, GGT2P, GGTLC1, GGTLC3, GGTLC4P, GGTLC5P, GH1, GHR, GIP,
GLB1, GLS2, GNAS, GNE, GNG8, GNMT, GOLM1, GOLPH3, GPBAR1, GPT, GPT2, GRK5, GSPT1, GSTM1, GSTP1, GTF2A1L, GUSB, H6PD, HADH, HADHA, HAMP, HAVCR1, HAVCR2, HCLS1, HFE,
HGF, HK3, HLA-A, HLA-DOA, HLA-DPB1, HLA-DQA1, HLA-DRB1, HLA-DRB4, HMBS, HMOX1, HP, HPD, HPGDS, HSD17B6, HSD3B7, HSPA1A, HSPB1, HYCC1, ICAM1, IFNA1, IFNA13, IFNA2, IFNG, IFNL3, IFNL4,
IFNLR1, IGF1, IGF2, IGFBP1, IGFBP2, IGFBP3, IGFBP6, IKBKG, IL10, IL10RB, IL11, IL17A, IL17C, IL18, IL18BP, IL1A, IL1B, IL1R2, IL1RAP, IL1RN, IL2, IL21, IL22, IL23A, IL2RB,
IL32, IL4, IL6, IL6ST, IL7R, IL9R, ISYNA1, ITGA6, ITGB6, ITIH4, ITPA, ITPR3, IVNS1ABP, JAG1, JUN, JUP, KDM5D, KDR, KHSRP, KLRC4-KLRK1, KLRK1, KRAS, KRT18, KRT8, LARS1,
LAT, LCAT, LCN2, LEP, LEPR, LGALS3, LIG4, LOC102724197, LOC105369230, LRPPRC, LTA, LTB4R, LUM, LYZ, MAGEA3, MAN1B1, MAPK8, MASP1, MBL2, MDM2, MDM4, MERTK, MGMT, MIA2, MICA,
MIR101-2, MIR122, MIR126, MIR136, MIR20A, MIR21, MIR219A1, MIR221, MIR338, MIR451A, MIR4717, MIR7-3HG, MIR9-1HG, MLH1, MMP1, MMP10, MMP13, MMP2, MMP3, MMP9, MPI, MRPL28, MSC, MSH3, MT-CO2,
MT1B, MTHFR, MTTP, MUC2, MUC4, MYO5B, NAT2, NBPF3, NCAM1, NEIL1, NFE2L2, NFKB1, NGF, NGFR, NGLY1, NHERF1, NID2, NLRP3, NOD2, NOS2, NOS3, NPC1, NPHP4, NQO1, NR1H4,
NR1I2, NR1I3, NR5A2, NRP1, NUP88, NXT1, OLR1, ONECUT1, OPN1SW, OPRM1, PAEP, PAK2, PAK4, PCSK9, PDCD1, PDCD1LG2, PDGFRA, PEG10, PEMT, PEX1, PEX10, PEX11B, PEX12, PEX13, PEX14,
PEX16, PEX19, PEX2, PEX26, PEX3, PEX5, PEX6, PF4, PGF, PIK3CA, PIK3CB, PIK3CD, PIK3CG, PIM1, PKHD1, PLA2G5, PLF, PMCH, PNPLA3, POLG, PON1, PPARA, PPARD, PPARG, PPIG,
PRDX6, PRKAA1, PRKAA2, PRKAB1, PRKACA, PRKCSH, PRKCZ, PSC, PSIP1, PTEN, PTGS2, PTPN1, PTPN11, PTPRO, RAC1, RASSF1, RBM45, RDX, RELN, REN, RERE, RETN, REXO1L1P, RIT2, RNASE1,
RNASE6, RORA, RPGRIP1L, S100A9, S100B, SBDS, SC5D, SCO1, SEC63, SELE, SELP, SEPSECS, SERPINA1, SERPINA13P, SERPINA3, SERPINB3, SERPINB4, SERPIND1, SERPINF1, SESN2, SIGLEC7, SIRT1, SKIC2, SLC11A2, SLC17A5,
SLC23A1, SLC23A2, SLC25A10, SLC25A13, SLC35A2, SLC4A1, SLC4A2, SLCO1B1, SLCO1B3, SMAD3, SMAD7, SMPD1, SMUG1, SOCS1, SOCS3, SOD1, SOD2, SP110, SPARC, SPINT1, SPP1, SPRR2A, SRD5A2, SREBF2, SRSF5,
ST14, ST6GAL1, ST8SIA1, STAT4, SUB1, SULT1E1, SULT2A1, SYK, TAP1, TAP2, TBPL1, TCF7L2, TEAD1, TEP1, TERC, TERT, TF, TFEB, TFG, TFPI2, TGFB1, TGFBR1, TGM1, THPO, TIMELESS,
TIMP1, TIMP3, TLR2, TLR3, TLR4, TM4SF4, TM6SF2, TM7SF2, TMBIM4, TMEM67, TNF, TNFRSF11B, TNFRSF12A, TNFRSF1A, TNFRSF1B, TNFSF10, TNFSF11, TP53, TPMT, TPO, TREM1, TRMU, TSLP, TUBA8, TXN,
TXNRD1, TYROBP, TYRP1, UBE2B, UCP2, UGGT1, UGT1A, UGT1A1, UGT1A10, UGT1A3, UGT1A4, UGT1A5, UGT1A6, UGT1A7, UGT1A8, UGT1A9, UROD, VCAM1, VDR, VEGFA, VHL, VIPR1, VPS51, VWF, WDR11,
WNT3A, WT1, XRCC4, YBX1, ZNF410
